# temtamy preaxial brachydactyly syndrome

Organism: Homo sapiens
Source: Alliance of Genome Resources disease annotations
Evidence codes: IAGP association of genotype and phenotype

A syndrome that is characterized by brachydactyly, hyperphalangism of digits, facial dysmorphism, dental anomalies, sensorineural hearing loss, delayed motor and mental development, and growth retardation and has material basis in homozygous mutation in the CHSY1 gene.

Associated genes (1):
- CHSY1 (chondroitin sulfate synthase 1): implicated, IAGP

Identifier: DOID:0050814
Synonyms: CHSY1-RELATED CONDITION; Preaxial brachydactyly syndrome, Temtamy type; TPBS
Parent terms: is a brachydactyly; is a autosomal recessive disease; is a intellectual disability; is a syndrome; is a Mouth Abnormalities; is a Deafness; is a Tooth Abnormalities
